PMC7718661-12879 2020 5657 MOESM5 ESM.xlsx-Tab 2 Pre-treatment SVR Vs REL-Gene Name REL
Homo sapiens, Enrichr library Rummagene transcription factors

Study: PMC7718661
Set type: gene sets mined from supplementary tables of open-access papers
Resource: https://rummagene.com/

Genes (95):
NFKB2 TNFRSF10B MAP4K4 IKZF1 CR1 LILRA2 MCL1 CD46 LILRA4 IDO1 ITGA2B LILRB2 TNFRSF10A MME ITLN1 NCF4 C1QB IL1B TLR2 IL13RA1 TLR5 CD83 CD244 CCL3 FCGR2A
STAT5B PTAFR LILRB5 BAX TNFRSF10C CSF2RB IL10RA IL33R TNFRSF17 LITAF IL1RAP ATG7 MIF STAT3 GZMH LCP2 IL1RN STAT6 TFRC TOLLIP CCL18 PRKCD GZMB MAF MBP
MAPK1 ITGA5 LILRB1 CXCR2 KLRB1 GP1BB LILRA3 CTNNB1 BST1 SOCS3 LILRA6 CISH CCL3L3 SELL IGF2R APP SYK ITGAM TNFRSF10D TGFB1 CD3D ITGAX CR1L ITLN2 TGFBR2
LILRA1 BCL6 PTGS2 IRAK4 TRAF6 TAPBP PECAM1 IL6R NOTCH1 TAL1 IFNAR2 TNFSF4 BCL10 IL2RA NOTCH2 TLR8 CCL3L1 IKBKG SOCS1 IFNAR1
